serotonin uptake
Canis lupus familiaris, Gene Ontology annotations

The directed movement of serotonin into a cell, typically presynaptic neurons or glial cells. Serotonin (5-hydroxytryptamine) is a monoamine neurotransmitter occurring in the peripheral and central nervous systems.

Identifier: GO:0051610
Synonyms: 5-HT uptake; 5-hydroxytryptamine uptake; 5HT uptake; serotonin import
Parent terms: is a organic hydroxy compound transport; is a nitrogen compound transport; is a neurotransmitter reuptake
Aspect: biological process
Evidence codes: IBA biological aspect of ancestor; IEA electronic annotation

Genes annotated directly (1):
- SLC6A4 (solute carrier family 6 member 4): involved in, IBA; IEA

Genes annotated directly: involved in, IEA (8):
SLC18A1, SLC18A2, SLC18A3, SLC18B1, SLC22A1, SLC22A2, SLC22A3, SLC29A4
